# regulation of signal transduction

Organism: Danio rerio
Source: Gene Ontology annotations
Aspect: biological process
Further genes annotated only to more specific terms: 860
Evidence codes: IBA biological aspect of ancestor; IDA direct assay; IEA electronic annotation; IMP mutant phenotype; ISS sequence or structural similarity

Any process that modulates the frequency, rate or extent of signal transduction.

Genes annotated directly (3):
- cdc42se2 (CDC42 small effector 2): involved in, ISS
- ncln (nicalin): acts upstream of or within, IDA PMID:15257293; IMP PMID:15257293 | involved in, IEA; IBA
- nomo (nodal modulator): acts upstream of or within, IDA PMID:15257293; IMP PMID:15257293

Genes annotated directly: involved in, IEA (33):
- si:ch211-26b3.4 (si:ch211-26b3.4)
- spred2b (sprouty related EVH1 domain containing 2b)
- cnksr2a (connector enhancer of kinase suppressor of Ras 2a)
- gpc1b (glypican 1b)
- gpc5a (glypican 5a)
- phip (PHIP subunit of CUL4-Ring ligase complex)
- erbb3b (erb-b2 receptor tyrosine kinase 3b)
- gpc3 (glypican 3)
- lrrk1 (leucine-rich repeat kinase 1)
- sall3b (spalt-like transcription factor 3b)
- si:dkey-286j17.4 (si:dkey-286j17.4)
- ptenb (phosphatase and tensin homolog B)
- erbb3a (erb-b2 receptor tyrosine kinase 3a)
- spry4 (sprouty homolog 4 (Drosophila))
- bmp7b (bone morphogenetic protein 7b)
- ptena (phosphatase and tensin homolog A)
- gpc6b (glypican 6b)
- scube3 (signal peptide, CUB domain, EGF-like 3)
- mfhas1 (multifunctional ROCO family signaling regulator 1)
- usp34 (ubiquitin specific peptidase 34)
- sall1a (spalt-like transcription factor 1a)
- nlk2 (nemo-like kinase, type 2)
- spred3 (sprouty related EVH1 domain containing 3)
- lrrk2 (leucine-rich repeat kinase 2)
- si:ch73-383l1.1 (si:ch73-383l1.1)
- hic1 (HIC ZBTB transcriptional repressor 1)
- gpc5c (glypican 5c)
- spred2a (sprouty related EVH1 domain containing 2a)
- erbb4b (erb-b2 receptor tyrosine kinase 4b)
- si:ch211-210p4.6 (si:ch211-210p4.6)
- hif1an (hypoxia inducible factor 1 subunit alpha inhibitor)
- cnksr2b (connector enhancer of kinase suppressor of Ras 2b)
- erbb4a (erb-b2 receptor tyrosine kinase 4a)

Genes annotated directly: involved in, IBA (27):
kdm8 grk3 dtnbp1a vsnl1b ncoa5 ncalda phf24 grk5l ncaldb hspbap1 grk7b si:ch211-253b8.5 kcnip2 clxn kcnip4b kcnip1b tyw5 ppp6r2b veph1 ppp6r3 guca1ab.2 kcnip3a rcvrn3 hpcal4 grk7a
kazald3 si:ch211-245j22.3

Identifier: GO:0009966
Parent terms: is a regulation of cell communication; is a regulation of signaling; is a regulation of response to stimulus
Regulates: regulates signal transduction
Child terms with annotated genes: regulation of cytokine-mediated signaling pathway (15); signal complex assembly (2); regulation of G protein-coupled receptor signaling pathway (38); regulation of smoothened signaling pathway (29); regulation of Toll signaling pathway (2); regulation of Notch signaling pathway (48); positive regulation of signal transduction (303); negative regulation of signal transduction (338); regulation of signaling receptor activity (4); regulation of platelet-derived growth factor receptor signaling pathway (6); adaptation of signaling pathway (1); regulation of Wnt signaling pathway (133); regulation of vascular endothelial growth factor receptor signaling pathway (6); regulation of brain-derived neurotrophic factor receptor signaling pathway (1); regulation of lipopolysaccharide-mediated signaling pathway (2); regulation of fibroblast growth factor receptor signaling pathway (25); regulation of insulin-like growth factor receptor signaling pathway (8); regulation of insulin receptor signaling pathway (5); regulation of antigen receptor-mediated signaling pathway (4); regulation of neurotrophin TRK receptor signaling pathway (1); regulation of pattern recognition receptor signaling pathway (26); regulation of transmembrane receptor protein serine/threonine kinase signaling pathway (76); regulation of glutamate receptor signaling pathway (2); regulation of vascular endothelial growth factor signaling pathway (3); regulation of ERBB signaling pathway (13); regulation of intracellular signal transduction (486); regulation of receptor signaling pathway via STAT (9); regulation of integrin-mediated signaling pathway (5); regulation of apoptotic signaling pathway (36)
